# CPNE8

Organism: Homo sapiens
Source: miEAA, NPInter mature

microRNAs (62):
hsa-miR-19b-1-5p hsa-miR-410-3p hsa-miR-421 hsa-miR-105-3p hsa-miR-655-3p hsa-miR-940 hsa-miR-3143 hsa-miR-101-3p hsa-miR-568 hsa-miR-200c-3p hsa-miR-126-3p hsa-miR-944 hsa-miR-505-3p hsa-miR-3171 hsa-miR-548g-3p hsa-miR-429 hsa-miR-154-3p hsa-miR-641 hsa-miR-200b-3p hsa-miR-19a-3p hsa-miR-449c-3p hsa-miR-376c-3p hsa-miR-330-3p hsa-miR-543 hsa-miR-3138
hsa-miR-153-3p hsa-miR-1303 hsa-miR-29a-3p hsa-miR-3165 hsa-miR-3152-3p hsa-miR-452-3p hsa-miR-1257 hsa-miR-590-3p hsa-miR-561-3p hsa-miR-1265 hsa-miR-548a-3p hsa-miR-1290 hsa-miR-3190-5p hsa-miR-299-3p hsa-miR-3121-3p hsa-miR-4272 hsa-miR-551b-3p hsa-miR-1208 hsa-miR-16-1-3p hsa-miR-224-3p hsa-miR-190b-5p hsa-miR-302c-3p hsa-miR-3201 hsa-miR-4275 hsa-miR-432-3p
hsa-miR-3065-3p hsa-miR-2054 hsa-miR-190a-5p hsa-miR-486-3p hsa-miR-493-3p hsa-miR-96-3p hsa-miR-369-3p hsa-miR-548d-3p hsa-miR-548c-3p hsa-miR-1183 hsa-miR-556-3p hsa-miR-548p
